microRNA set: PAF1
Species: Homo sapiens
Database: miEAA, NPInter mature

microRNAs (11):
- hsa-miR-6884-5p
- hsa-miR-615-3p
- hsa-miR-363-5p
- hsa-miR-214-5p
- hsa-miR-367-3p
- hsa-miR-92b-3p
- hsa-miR-370-3p
- hsa-miR-25-3p
- hsa-miR-1226-3p
- hsa-miR-92a-1-5p
- hsa-miR-485-3p
